microRNA set: liver development
Species: Mus musculus
Database: miEAA, miRPathDB GO Biological process mature

microRNAs (9):
- mmu-miR-135a-5p
- mmu-miR-135b-5p
- mmu-miR-142a-5p
- mmu-miR-23a-3p
- mmu-miR-23b-3p
- mmu-miR-511-5p
- mmu-miR-532-5p
- mmu-miR-582-5p
- mmu-miR-653-5p
